Organism: Danio rerio
Source: Alliance of Genome Resources disease annotations
Evidence codes: IEA electronic annotation

Associated genes (1):
- tyr (tyrosinase): implicated via orthology, IEA based on TYR (Hsa)

Disease: oculocutaneous albinism type IA
An oculocutaneous albinism that has material basis in an autosomal recessive null mutation of TYR on chromosome 11q14.3 with no residual protein activity.
Identifier: DOID:0070094
Synonyms: albinism 1; albinism I; ATN; OCA1; OCA1A; Oculocutaneous Albinism Type 1
Parent terms: is a Oculocutaneous Albinism Type I, Temperature-Sensitive
